Organism: Saccharomyces cerevisiae S288C
Source: Saccharomyces Genome Database phenotype annotations

Genes whose perturbation gives this phenotype (2):
- CTT1 (catalase T): null, classical genetics, glucose (5%) | resveratrol (100μM), release of H2O2 is increased relative to wt where a reduction is observed in cells grown in 5% gluco PMID:34693568
- YFH1 (ferroxidase): null, homozygous diploid, 2-4 fold increase relative to wildtype PMID:12019217

Phenotype: chemical compound excretion: increased (hydrogen peroxide)
Parent terms: is a chemical compound excretion: increased
